occipital horn syndrome
Xenopus tropicalis, Alliance of Genome Resources disease annotations

A metal metabolism disorder characterized by hyperelastic and bruisable skin, hernias, bladder diverticula, hyperextensible joints, varicosities, abnormal copper transport, and multiple skeletal abnormalities that has material basis in X-linked recessive inheritance of mutations in ATP7A on Xq21.1. This disorder is allelic to Menkes disease.

Identifier: DOID:0111272
Synonyms: EDS9; EDS IX; Ehlers-Danlos syndrome, occipital horn type; Ehlers-Danlos syndrome type 9; Ehlers-Danlos syndrome type IX; OHS
Parent terms: is a X-linked recessive disease; is a Ehlers-Danlos syndrome; is a cutis laxa; is a metal metabolism disorder
Evidence codes: IEA electronic annotation

Associated genes (2):
- atp7a (ATPase copper transporting alpha): implicated via orthology, IEA based on ATP7A (Hsa), CCC2 (Sce)
- atp7b (ATPase, Cu++ transporting, beta polypeptide): implicated via orthology, IEA based on CCC2 (Sce)
